Leucocyte adhesion defect
Homo sapiens, Enrichr library Rare Diseases GeneRIF Gene Lists

Set type: genes associated with a disease
Resource: https://www.ncbi.nlm.nih.gov/gene/about-generif

Genes (45):
- ANXA1 (annexin A1)
- BRCA1 (BRCA1 DNA repair associated)
- CARD11 (caspase recruitment domain family member 11)
- CAV1 (caveolin 1)
- CD44 (CD44 molecule (IN blood group))
- CD47 (CD47 molecule)
- CRELD1 (CRELD disulfide isomerase 1)
- CX3CL1 (C-X3-C motif chemokine ligand 1)
- DAPK2 (death associated protein kinase 2)
- FERMT3 (FERM domain containing kindlin 3)
- FOXC1 (forkhead box C1)
- GRAP2 (GRB2 related adaptor protein 2)
- GRN (granulin precursor)
- ICAM1 (intercellular adhesion molecule 1)
- ICAM3 (intercellular adhesion molecule 3)
- IL12A (interleukin 12A)
- ITGA4 (integrin subunit alpha 4)
- ITGAL (integrin subunit alpha L)
- ITGAM (integrin subunit alpha M)
- ITGB1 (integrin subunit beta 1)
- ITGB2 (integrin subunit beta 2)
- ITGB3 (integrin subunit beta 3)
- LAMP3 (lysosome associated membrane protein 3)
- MMP9 (matrix metallopeptidase 9)
- MSN (moesin)
- MYH9 (myosin heavy chain 9)
- NF2 (NF2, moesin-ezrin-radixin like (MERLIN) tumor suppressor)
- PLEK (pleckstrin)
- POSTN (periostin)
- PPP1R14B (protein phosphatase 1 regulatory inhibitor subunit 14B)
- PTPN2 (protein tyrosine phosphatase non-receptor type 2)
- SELL (selectin L)
- SELP (selectin P)
- SELPLG (selectin P ligand)
- SIRT1 (sirtuin 1)
- SLC35C1 (solute carrier family 35 member C1)
- SLPI (secretory leukocyte peptidase inhibitor)
- SOX9 (SRY-box transcription factor 9)
- SRC (SRC proto-oncogene, non-receptor tyrosine kinase)
- TACSTD2 (tumor associated calcium signal transducer 2)
- TERF2IP (TERF2 interacting protein)
- TNF (tumor necrosis factor)
- TRPC6 (transient receptor potential cation channel subfamily C member 6)
- VAV3 (vav guanine nucleotide exchange factor 3)
- VEGFA (vascular endothelial growth factor A)
